mitochondrial complex IV deficiency nuclear type 3
Saccharomyces cerevisiae S288C, Alliance of Genome Resources disease annotations

A COX deficiency, benign infantile mitochondrial myopathy that has material basis in homozygous or compound heterozygous mutation in the COX10 gene on chromosome 17p12.

Identifier: DOID:0070492
Synonyms: MC4DN3
Parent terms: is a autosomal recessive disease; is a COX deficiency, benign infantile mitochondrial myopathy
Evidence codes: IEA electronic annotation

Associated genes (1):
- COX10 (protoheme IX farnesyltransferase): implicated via orthology, IEA based on COX10 (Hsa)
